# polytene chromosome

Organism: Rattus norvegicus
Source: Gene Ontology annotations
Aspect: cellular component
Evidence codes: IBA biological aspect of ancestor

A type of chromosome in a polyploid cell, formed when multiple copies of homologous chromosomes are aligned side by side to give a giant chromosome in which distinct chromosome bands are readily visible.

Genes annotated directly (2):
- Kmt5a (lysine methyltransferase 5A): is active in, IBA
- Kmt5al1 (lysine methyltransferase 5A like 1): is active in, IBA

Identifier: GO:0005700
Parent terms: is a chromosome
